pyrimidine nucleotide metabolic process
Gallus gallus, Gene Ontology annotations

The chemical reactions and pathways involving a pyrimidine nucleotide, a compound consisting of nucleoside (a pyrimidine base linked to a deoxyribose or ribose sugar) esterified with a phosphate group at either the 3' or 5'-hydroxyl group of the sugar.

Identifier: GO:0006220
Synonyms: pyrimidine nucleotide metabolism
Parent terms: is a nucleotide metabolic process; is a pyrimidine-containing compound metabolic process
Child terms with annotated genes: pyrimidine nucleotide biosynthetic process (31); pyrimidine nucleotide catabolic process (13); pyrimidine ribonucleotide metabolic process (31); pyrimidine deoxyribonucleotide metabolic process (17)
Aspect: biological process
Evidence codes: IEA electronic annotation

Genes annotated directly (2):
- ENPP3 (ectonucleotide pyrophosphatase/phosphodiesterase 3): involved in, IEA
- DCTD (dCMP deaminase): involved in, IEA

Further genes annotated to more specific terms (42):
AK9, UPP2, CDADC1, CAD, UPP1, ENTPD5, DPYD, LOC776992, UCKL1, AK3, DUT, TK1, A0A8V0XCV0, NME5, DTYMK, SHMT1, CDA, ENTPD6, NME3, RRM1, NME1, NME6, NT5C3A, NT5M, TYMS,
CTPS2, CMPK1, UMPS, SLC4A7, DHODH, NME7, A0A8V0XQY2, NME8, UCK1, NME2, UPB1, RRM2, ENTPD7, UCK2, CMPK2, CTPS1, ENTPD4
